GO term: regulation of neuronal action potential
Species: Drosophila melanogaster
Database: Gene Ontology annotations
Description: Any process that modulates the frequency, rate or extent of action potential creation, propagation or termination in a neuron. This typically occurs via modulation of the activity or expression of voltage-gated ion channels.
Identifier: GO:0098908
Parent terms: is a regulation of transmission of nerve impulse; is a regulation of action potential
Regulates: regulates neuronal action potential
Child terms with annotated genes: negative regulation of neuronal action potential (3); positive regulation of neuronal action potential (2)
Aspect: biological process
Evidence codes: IBA biological aspect of ancestor

Genes annotated directly (1):
- unc80 (uncoordinated 80): involved in, IBA

Further genes annotated to more specific terms (5):
alka, Grd, park, Pink1, SecCl
